Organism: Rattus norvegicus
Source: Gene Ontology annotations
Aspect: molecular function
Evidence codes: IEA electronic annotation; ISO sequence orthology

Genes annotated directly (1):
- Calb1 (calbindin 1): enables, IEA; ISO

GO term: calcium ion binding involved in regulation of postsynaptic cytosolic calcium ion concentration
The directed change of free calcium ion concentration in the postsynaptic cytosol via the reversible binding of calcium ions to calcium-binding proteins in the cytosol thereby modulating the spatial and temporal dynamics of changes in postsynaptic cytosolic calcium concentrations.
Identifier: GO:0099567
Synonyms: calcium ion binding involved in regulation of postsynaptic cytosolic calcium levels; postsynaptic calcium ion buffering
Parent terms: is a calcium ion binding
